Organism: Mus musculus
Source: miEAA, NPInter mature

microRNAs (6):
- mmu-miR-141-3p
- mmu-miR-200a-3p
- mmu-miR-299a-5p
- mmu-miR-299b-3p
- mmu-miR-365-3p
- mmu-miR-370-3p

microRNA set: NONMMUG005291
